Organism: Homo sapiens
Source: Harmonizome dataset HMDB Metabolites of Enzymes
Set type: metabolite
Association: protein-metabolite associations by manual literature curation
Measurement: association by literature curation

Genes (34):
- APOA1 (apolipoprotein A1)
- APOA4 (apolipoprotein A4)
- APOA5 (apolipoprotein A5)
- APOB (apolipoprotein B)
- APOC3 (apolipoprotein C3)
- APOE (apolipoprotein E)
- CD36 (CD36 molecule (CD36 blood group))
- CEL (carboxyl ester lipase)
- CES1 (carboxylesterase 1)
- CETP (cholesteryl ester transfer protein)
- CPT1A (carnitine palmitoyltransferase 1A)
- CPT1B (carnitine palmitoyltransferase 1B)
- CPT2 (carnitine palmitoyltransferase 2)
- DGAT1 (diacylglycerol O-acyltransferase 1)
- DGAT2 (diacylglycerol O-acyltransferase 2)
- LIPA (lipase A, lysosomal acid type)
- LIPC (lipase C, hepatic type)
- LIPE (lipase E, hormone sensitive type)
- LIPF (lipase F, gastric type)
- LIPG (lipase G, endothelial type)
- LPL (lipoprotein lipase)
- MGLL (monoglyceride lipase)
- MOGAT1 (monoacylglycerol O-acyltransferase 1)
- MOGAT2 (monoacylglycerol O-acyltransferase 2)
- MOGAT3 (monoacylglycerol O-acyltransferase 3)
- MTTP (microsomal triglyceride transfer protein)
- P4HB (prolyl 4-hydroxylase subunit beta)
- PLB1 (phospholipase B1)
- PNLIP (pancreatic lipase)
- PNLIPRP1 (pancreatic lipase related protein 1)
- PNLIPRP2 (pancreatic lipase related protein 2 (gene/pseudogene))
- PNPLA3 (patatin like domain 3, 1-acylglycerol-3-phosphate O-acyltransferase)
- PNPLA4 (patatin like domain 4, phospholipase and triacylglycerol lipase)
- SLC27A1 (solute carrier family 27 member 1)

Set: TG(20:5(5Z,8Z,11Z,14Z,17Z)/22:5(4Z,7Z,10Z,13Z,16Z)/22:5(7Z,10Z,13Z,16Z,19Z))
Link: http://www.hmdb.ca/metabolites/HMDB55774
